# hepatocellular clear cell carcinoma

Organism: Mus musculus
Source: Alliance of Genome Resources disease annotations
Evidence codes: IEA electronic annotation

Associated genes (5):
- Idh2 (isocitrate dehydrogenase 2 (NADP+), mitochondrial): implicated via orthology, IEA based on IDH2 (Hsa)
- Idh1 (isocitrate dehydrogenase 1 (NADP+), soluble): implicated via orthology, IEA based on IDH1 (Hsa)
- Tert (telomerase reverse transcriptase): marker via orthology, IEA based on TERT (Hsa)
- Lepr (leptin receptor): marker via orthology, IEA based on LEPR (Hsa)
- Lep (leptin): marker via orthology, IEA based on LEP (Hsa)

Identifier: DOID:5016
Synonyms: clear cell carcinoma of the liver cells; hepatocellular carcinoma, clear cell type
Parent terms: is a hepatocellular carcinoma
